SPP1 Induced Survival of Myelin Specific T-Cells in Multiple Sclerosis
Homo sapiens, Enrichr library Elsevier Pathway Collection

Set type: genes taking part in a curated pathway
Resource: http://www.transgene.ru/disease-pathways/

Genes (29):
- AKT1 (AKT serine/threonine kinase 1)
- BAD (BCL2 associated agonist of cell death)
- BAK1 (BCL2 antagonist/killer 1)
- BAX (BCL2 associated X, apoptosis regulator)
- BBC3 (BCL2 binding component 3)
- BCL2 (BCL2 apoptosis regulator)
- BCL2L1 (BCL2 like 1)
- BCL2L11 (BCL2 like 11)
- CASP3 (caspase 3)
- CREB1 (cAMP responsive element binding protein 1)
- CYCS (cytochrome c, somatic)
- FOXO3 (forkhead box O3)
- FYN (FYN proto-oncogene, Src family tyrosine kinase)
- GRB2 (growth factor receptor bound protein 2)
- IKBKB (inhibitor of nuclear factor kappa B kinase subunit beta)
- ITGA4 (integrin subunit alpha 4)
- ITGB1 (integrin subunit beta 1)
- KRAS (KRas proto-oncogene, GTPase)
- MCL1 (MCL1 apoptosis regulator, BCL2 family member)
- MDM2 (MDM2 proto-oncogene)
- NFKB1 (nuclear factor kappa B subunit 1)
- NFKBIA (NFKB inhibitor alpha)
- PTK2B (protein tyrosine kinase 2 beta)
- PXN (paxillin)
- SOS1 (SOS Ras/Rac guanine nucleotide exchange factor 1)
- SPP1 (secreted phosphoprotein 1)
- SRC (SRC proto-oncogene, non-receptor tyrosine kinase)
- TP53 (tumor protein p53)
- VDAC2 (voltage dependent anion channel 2)
